Organism: Homo sapiens
Source: Enrichr library lncHUB lncRNA Co-Expression
Set type: genes whose expression correlates most with the named gene across public RNA-seq samples
Resource: https://amp.pharm.mssm.edu/lnchub/

Genes (100):
ADAM20, ADAM32, ANKRD36C, AP5M1, ARHGAP5, ATP6V1A, CACNB4, CCDC144A, CDH7, CHIC1, CLNK, CNTNAP5, CUL5, DGKI, ELOA2, ELOA3BP, ELOA3DP, FAM184B, FNIP2, GALNTL5, GCNT7, GPR82, HS6ST3, KIAA1328, KRABD5,
LDHAL6B, LIN7A, LRCH2, LRRC9, MAN2A1, MARCHF1, MBD5, MINDY2, MKLN1, MOB1B, MSH4, NFAT5, OCLM, OR13H1, OR1B1, OR1L4, OR1L8, OR1N2, PDE4D, PIAS2, PIK3C2A, PLCZ1, PLEKHA3, PPM1L, RALGAPA1,
RGPD5, RGPD6, RNF152, RUFY3, SLC16A7, SLC60A2, SNX13, SPDYE5, SPMIP2, SRSF12, STPG2, SYT10, TAS2R13, TAS2R19, TAS2R30, TAS2R39, TAS2R50, TEX12, THSD7A, TNRC6A, TRIM2, UBE2Q2P16, UNC13C, VN1R1, WDR74,
YAF2, ZBTB20, ZNF124, ZNF292, ZNF382, ZNF431, ZNF460, ZNF483, ZNF493, ZNF507, ZNF529, ZNF546, ZNF566, ZNF585A, ZNF674, ZNF708, ZNF717, ZNF730, ZNF780B, ZNF790, ZNF793, ZNF91, ZNF99, ZSCAN23, ZYG11B

Gene list: LINC01567
